Organism: Homo sapiens
Source: Harmonizome dataset MiRTarBase microRNA Targets
Set type: microRNA
Association: target gene-microRNA associations from low-throughput or high-throughput microRNA targeting studies
Measurement: association by data aggregation

Genes (13):
MITF YBX1 ESRRA CDC42 CDK6 ZNF804A NCOA2 E2F6 CSE1L PTGS2 CTBP1 KDM1A PXN

Gene set: hsa-miR-137
Link: http://mirtarbase.mbc.nctu.edu.tw/php/detail.php?mirtid=MIRT006329
